Phenotype: pharyngeal arch 3 skeleton
Species: Danio rerio
Database: ZFIN single-gene phenotypes, by affected structure or process
Description: Anatomical cluster made up of skeletal and cartilaginous elements of the third pharyngeal arch, also called first  gill or branchial arch.
Identifier: ZFA:0001228
Synonyms: branchial arch 1 skeleton; gill arch 1 skeleton; visceral arch 3 skeleton
Parent terms: is a anatomical entity; is a anatomical cluster; part of pharyngeal arch 3-7 skeleton; part of pharyngeal arch 3
Child terms with annotated genes: ceratobranchial 1 bone (1); ceratobranchial 1 cartilage (14); hypobranchial 1 cartilage (1)
Aspect: zebrafish anatomy

Genes whose perturbation gives this phenotype (30):
- dul: (decreased size) dul<th34/th34> ZDB-PUB-970210-29; (decreased size) dul<tu45/tu45> ZDB-PUB-970210-29
- edn1 (endothelin 1): (decreased length) edn1<tf216b/tf216b> ZDB-PUB-970210-30
- foxi1 (forkhead box i1): (absent) foxi1<m809/m809> ZDB-PUB-990416-2
- furina (furin, paired basic amino acid cleaving enzyme a): (decreased size) furina<b963/b963> ZDB-PUB-060517-6; (decreased size) furina<td204e/td204e> ZDB-PUB-060517-6; (decreased size) furina<unspecified/unspecified> ZDB-PUB-060517-6; 1 more
- pio: (decreased size) pio<to75a/to75a> ZDB-PUB-970210-29; (decreased size) pio<tk17/tk17> ZDB-PUB-970210-29; (decreased size) pio<ts41/ts41> ZDB-PUB-970210-29; 2 more
- pknox1.2 (pbx/knotted 1 homeobox 1.2): (decreased size) WT + MO1-pknox1.2 ZDB-PUB-100504-7
- pold1 (polymerase (DNA directed), delta 1, catalytic subunit): (decreased size) pold1<ta53c/ta53c> ZDB-PUB-970210-29; (decreased size) pold1<tu255e/tu255e> ZDB-PUB-970210-29; (decreased size) pold1<ty76/ty76> ZDB-PUB-970210-29; 2 more
- rerea (arginine-glutamic acid dipeptide (RE) repeats a): (absent) rerea<tb210/tb210> ZDB-PUB-970210-29
- ser: (decreased size) ser<tk18/tk18> ZDB-PUB-970210-29
- tfap2a (transcription factor AP-2 alpha): (decreased size) tfap2a<ts213/ts213> ZDB-PUB-970210-29
- unm_tc294a: (decreased size) unm_tc294a<tc294a/tc294a> ZDB-PUB-970210-29
- unm_tg239a: (decreased size) unm_tg239a<tg239a/tg239a> ZDB-PUB-970210-29
- unm_tg279: (absent) unm_tg279<tg279/tg279> ZDB-PUB-970210-29
- unm_th9: (decreased size) unm_th9<th9/th9> ZDB-PUB-970210-29
- unm_tj229g: (decreased size) unm_tj229g<tj229g/tj229g> ZDB-PUB-970210-29
- unm_tm102e: (absent) unm_tm102e<tm102e/tm102e> ZDB-PUB-970210-29
- unm_tm42d: (decreased size) unm_tm42d<tm42d/tm42d> ZDB-PUB-970210-29
- unm_tm88e: (decreased size) unm_tm88e<tm88e/tm88e> ZDB-PUB-970210-29
- unm_tm9d: (decreased size) unm_tm9d<tm9d/tm9d> ZDB-PUB-970210-29
- unm_tn14: (absent) unm_tn14<tn14/tn14> ZDB-PUB-970210-29
- unm_tn20c: (decreased size) unm_tn20c<tn20c/tn20c> ZDB-PUB-970210-29
- unm_tp230: (decreased size) unm_tp230<tp230/tp230> ZDB-PUB-970210-29
- unm_tp46: (decreased size) unm_tp46<tp46/tp46> ZDB-PUB-970210-29
- unm_tq235b: (absent) unm_tq235b<tq235b/tq235b> ZDB-PUB-970210-29
- unm_tt227c: (decreased size) unm_tt227c<tt227c/tt227c> ZDB-PUB-970210-29
- unm_tw4: (decreased size) unm_tw4<tw4/tw4> ZDB-PUB-970210-29
- unm_ty17b: (decreased size) unm_ty17b<ty17b/ty17b> ZDB-PUB-970210-29
- unm_ty224: (decreased size) unm_ty224<ty224/ty224> ZDB-PUB-970210-29
- unm_ty5: (decreased size) unm_ty5<ty5/ty5> ZDB-PUB-970210-29
- unm_ty7c: (decreased size) unm_ty7c<ty7c/ty7c> ZDB-PUB-970210-29

Further genes annotated to more specific terms (15):
pax1a, acvr2aa, kat6a, trpm7, dmrt2b, lrp5, brpf1, hdac4, kat2b, kat2a, itga5, med14, chd7, gdf6a, pax1b
